Organism: Homo sapiens
Source: Harmonizome dataset DisGeNET Gene-Disease Associations
Set type: disease
Association: gene-disease associations curated from genetic association studies
Measurement: genetic association by data aggregation from genome-wide association and other genetic association studies

Genes (758):
HRH3, PLAT, CDO1, GJA1, ACE, LDHA, MMP9, PYCARD, SLC22A3, LRG1, FOLH1, AKT1, ATF3, NR1H4, CDK4, HGF, IL6ST, APEX1, PSMD9, IL6, DAP, EGFL7, ERO1A, CD47, MORC2,
FCGR3B, YWHAZ, KLRK1, SOX2, ASPH, MDK, HSPD1, PCNA, HIF1A, GSTT1, HOXD10, ANGPTL4, GSTO1, COPS5, AKIRIN2, CDKN1B, XRCC1, EPCAM, SERPINB2, RANBP2, SFRP1, SIRT3, BBC3, CD34, MAGEA1,
TUG1, DCAF12, VTCN1, SEMA4D, PRKAR1A, OGG1, PHB1, GLP1R, PEG3, SLC5A5, SLC3A2, CCND1, IGF2R, AHSG, FBXW4, SCT, KAT5, TBC1D9, SERPINA7, NOTCH2, TGFB1, UCHL1, DAPK1, IDH2, NRP1,
GADD45A, CD40, EBAG9, IFNA1, RAB7A, CFTR, ZHX1, NUAK1, ZNF703, TRIP10, CRYZ, CDKN1A, ANGPT2, FBP1, HOXA9, OSBP, BCL2, ELAVL1, NFE2L2, TFRC, WDR1, MAP2K7, NAT1, HMGA1, FGFR2,
DPY30, F2R, E2F1, PRKACA, ORM2, RAD51AP1, RARG, IKBKG, ASAP2, MTA1, APOA1, SLC23A2, TACSTD2, EGF, ABCG8, CUL4B, MST1R, UBE2N, FLT4, RASSF1, SMAD4, UCP2, MAPK8, BLACAT1, GAST,
DLC1, TERT, PTPN6, PTGER1, OPCML, PLK3, CDK7, PKD2, SPTBN2, PMAIP1, STAT1, PPP1R11, KMT2D, CXCR2, ECM1, ACTB, CFLAR, PPP5C, HK2, MACC1, TGFB2, GOLM1, PTTG1, AFP, BRAF,
TPD52, MAP3K8, ERCC1, TET1, TSPAN1, PSMD10, PRKN, CISH, MTHFR, CCK, PODXL, ITPR3, FBXW7, RAF1, SOX4, SALL4, MAPK7, CRP, PTGES, POLDIP2, F2, ABCG2, NR5A2, SLC4A2, PTGS2,
TNFRSF18, SYCE1L, IL1B, GABPA, RIPK1, GGT1, HDAC3, GALNS, IL22, MMP3, VDAC1, WWTR1, AICDA, PROM1, PAPOLA, TPH1, CD274, PECAM1, MLH1, LIF, HMGB1, YBX1, CIB1, SMUG1, RPSA,
SOX17, GLUL, IFI27, PIK3CA, GDE1, GADD45B, AKR1A1, NCAM1, HSF1, STAT3, CD44, TF, S1PR2, CDX1, S100A8, SIRT7, BMI1, RAC1, CDKN2B, ALX4, ABCB4, HMBS, PPFIBP2, KIR3DL1, PDPN,
RNF19A, PLAU, FUT2, CCNE1, ENO1, DNMT3B, GSK3B, FLT1, CXCR4, NCOA3, DCTN4, FUT3, IGFBP7, MAPK13, METAP2, MAPK14, TMED7-TICAM2, IGBP1, MUC4, ARG1, URI1, ABCG1, PRIMA1, PAWR, TFAP2A,
CEACAM7, PARK7, CETN1, NHERF1, PARP1, GSTM3, FGF19, EED, ALOX15, S100A2, LCN2, MMP1, NEIL1, CDH1, PAGR1, SRRT, ROBO2, LCK, PLG, HSPA5, PRKACB, PTPA, NEU1, CXCL5, CKS2,
ALDOA, PDHA1, PI15, IL10, PPP1R1A, LGALS9, HPSE, EPS8, POU2F2, PKD2L1, NRG1, SCGB2A1, MMRN1, DCLK1, CD14, LIAT1, MPO, CA10, EFNB2, MCL1, CES2, PIK3CG, HNF4A, CBLL2, VDR,
NRAS, WWOX, SLC7A5, SCGB1A1, APRT, IL13, SETD2, TMED7, L1CAM, NOS2, ACAD8, ARID1A, APLNR, PDGFRB, HPGD, KDR, NEK8, CD24, LPA, POSTN, MARCKS, CYP1A2, TFF2, TIMP3, ZMYND10,
TYMS, PSMA3, PKM, TIMP1, GPC3, CXCL8, CEACAM3, IRF4, SDF4, ALCAM, GNAS, SRC, PPIA, VEGFA, FUT1, BSG, NME2, SLC4A1, HMOX1, PER1, EPO, PDIK1L, FAT1, ACKR3, SERPINA1,
AADAC, TLK1, SARNP, PVR, GATA3, MCM7, ITGA9, NOTCH3, MSLN, DECR1, IL6R, KRT20, TNC, LEF1, CEACAM5, TNF, GSTP1, ALOX5, SEMA3B, IL2, NT5E, SLC22A2, SMAD2, SLC22A1, PROX1,
SAFB, KHDRBS1, MUC16, FSCN1, CDKN3, CP, ROS1, CYP19A1, MARK2, HSDL2, SESN2, EZH2, SP140, NGF, SSTR2, FGFR1, HES1, EIF4E, MT-CO2, MPC1, APOB, IGF1, AZIN2, VIM, CLTC,
PDCD6IP, ST14, PDCD1, USP14, TNFSF10, ESR1, AKR1B10, PPARD, MAPK3, BECN1, HDAC6, CAT, NOS3, CKS1B, MSX2, ZNF423, HRAS, MMP2, SPTB, AGR3, WNT2, DNER, SRA1, SNAI2, SST,
ANXA4, CEACAM6, TGFA, PTEN, ANXA1, LAPTM4B, IGF1R, APOE, TP53, NTS, GPBAR1, KRAS, PPARG, ESR2, VEGFC, GNMT, BAP1, BAX, CBR1, COMMD3-BMI1, POU5F1, CSNK2B, MAFG, XIAP, NME1-NME2,
MUC6, TPM1, MDM2, NAT2, HHEX, HSPA4, HSP90AA1, GTF2H1, SFN, PDX1, MMP7, COMMD6, EPHB2, RECK, CDH6, PPBP, ACP3, PBRM1, TNFRSF1A, NTRK1, FOXM1, MALT1, ARHGAP24, ABCB1, KIT,
PSG2, ETV4, TGFBR2, IGF2, F2RL1, HSP90B1, COL11A2, XPO1, CDKL3, GPR35, IDH1, HDAC1, SPHK2, LAMC2, KRT19, DYNLL1, CTSB, AHSA1, CYP1A1, STMN1, KMT2A, TNFRSF6B, KLHL1, RPLP1, MUL1,
ABCC1, NCOA1, MTPAP, PDCD4, ABI2, TRIM59, TTR, ASAP1, SKP2, ERBB2, P2RX7, TLR4, CXCL9, ELAVL2, RBM45, UGT1A10, RAB7B, GEM, IL33, MRC1, IRF6, ZBTB7A, NQO1, SLC52A1, KRT18,
GRN, ANXA2, PTK2B, SOCS3, FBN2, MARCKSL1, SULT1A1, TAC1, GSTA3, MUTYH, DPP4, EGFR, CLOCK, GATA6, PLK1, TP73, GLI1, MINDY4, MAGI2, TGFB3, TLR7, CASP3, DMBT1, CRK, IFNA13,
TCF4, ATP8B1, PIK3CB, HOXD9, DCC, MYC, INTU, KLHL21, ZGLP1, PIK3CD, TEK, MFAP1, AP2A1, DYNLT2, RNF43, MGMT, ONECUT1, SOD2, NUP62, ZNRD2, TIAM1, LEP, FAS, MUC2, CDA,
NFKB1, ABCC3, SETD1A, APC, SCTR, ALDH1A3, SLC38A1, REST, REG3A, LMNA, SDC1, MAP3K1, ZEB1, SP110, PIWIL2, CTNND1, IFNL3, NOTCH1, CYP27B1, NEK2, MEN1, BCL9, RB1, PDGFD, STS,
MST1, SPHK1, RRM2B, BIRC3, GGCT, PLA2G4A, TNNI3K, AFAP1, CXCL12, FOXO1, CHRNA4, GRAP2, PRKCI, DCTN6, ZFYVE9, MAP2K1, FCGR3A, ERBIN, WLS, LDLR, TGM2, CD163, MSH2, C1QL3, NR1I3,
MAGEH1, FFAR4, GATA5, NR2E3, EPOR, STK11, ARL6IP1, PRSS2, KLRC4-KLRK1, MCM3AP, MAOA, HOXB7, NEURL1, LASP1, CD40LG, MAGED4B, AQP1, SPP1, CBX5, SEPTIN4, NLRP3, CYP24A1, TPT1, DNMT1, MUC5AC,
CRTC3, CTNNB1, CTLA4, GPC1, HDAC4, TACC3, HTR1A, CHD1L, ZFHX3, SIRT2, TUSC2, KMT2C, WTAP, CREB5, GGTLC3, FHIT, NR0B2, ASS1, FGFR4, ACTRT1, KPNA2, DNAJB1, PRDX6, TFF1, LGALS3,
PBK, PTK6, RARB, CLDN7, NF1, HTATIP2, MIA, LRPPRC, PDAP1, MFAP5, ALDH1A1, ABCC2, KRT7, SFRP4, TCF21, ITGB1, ABCB11, SPATA20, MET, IRF1, BRD4, PPL, MECOM, CDX2, MAPK1,
EHMT1, GADL1, GFER, RNF2, IFNG, CCN4, SLC52A2, MRPS30, MAGED4, USF1, PTPN3, TMSB10, FOXO3, CDK1, PTK2, AIMP2, MAP2K2, TICAM2, GNB3, CLDN18, IL17A, MAGEA3, SHC2, PAEP, EDN1,
DAB2IP, S100A6, FASLG, NR1I2, ATM, CDKN2A, CCDC25, COPB2, IGF2BP3, GCG, YAP1, LAT, SQSTM1, SLC11A2, ALB, MUC1, ANXA5, MITF, RNASE3, CCNB1, CDK2, BHLHE22, ID3, FOXP3, UMPS,
RHOC, EDNRB, LGALS1, SPRR2A, LOXL2, MME, FANCC, DLEC1

Set: Cholangiocarcinoma
Link: https://www.disgenet.org/browser/0/1/0/C0206698
